Organism: Homo sapiens
Source: Gene Ontology annotations
Aspect: molecular function
Evidence codes: IDA direct assay; IEA electronic annotation

Genes annotated directly (1):
- AOC1: enables, IDA PMID:12072962; IEA

GO term: histamine oxidase activity
Catalysis of the reaction: H2O + histamine + O2 = H2O2 + imidazole-4-acetaldehyde + NH4+.
Identifier: GO:0052598
Synonyms: 1H-Imidazole-4-ethanamine oxidase activity; 1H-Imidazole-4-ethanamine:oxygen oxidoreductase (deaminating) activity; histamine:oxygen oxidoreductase (deaminating) activity
Parent terms: is a diamine oxidase activity
